microRNA set: ARHGAP35
Species: Homo sapiens
Database: miEAA, NPInter mature

microRNAs (2):
- hsa-miR-455-3p
- hsa-miR-181b-3p
